Disease: autosomal dominant nonsyndromic deafness 84
Species: Mus musculus
Database: Alliance of Genome Resources disease annotations
Description: An autosomal dominant nonsyndromic deafness characterized by bilateral, progressive sensorineural hearing loss with variable onset and audiogram shape that has material basis in heterozygous mutation in the ATP11A gene on chromosome 13q34.
Identifier: DOID:0070604
Synonyms: autosomal dominant deafness 84; DFNA84; HEARING LOSS, AUTOSOMAL DOMINANT 84
Parent terms: is a autosomal dominant nonsyndromic deafness
Evidence codes: IEA electronic annotation

Associated genes (1):
- Atp11a (ATPase, class VI, type 11A): implicated via orthology, IEA based on ATP11A (Hsa)
